SREBF1
Homo sapiens, Harmonizome dataset JASPAR Predicted Human Transcription Factor Targets 2025

sterol regulatory element binding transcription factor 1. This gene encodes a transcription factor that binds to the sterol regulatory element-1 (SRE1), which is a decamer flanking the low density lipoprotein receptor gene and some genes involved in sterol biosynthesis. The protein is synthesized as a precursor that is attached to the nuclear membrane and endoplasmic reticulum. Following cleavage, the mature protein translocates to the nucleus and activates transcription by binding to the SRE1. Sterols inhibit the cleavage of the precursor, and the mature nuclear form is rapidly catabolized, thereby reducing transcription. The protein is a member of the basic helix-loop-helix-leucine zipper (bHLH-Zip) transcription factor family. This gene is located within the Smith-Magenis syndrome region on chromosome 17. Two transcript variants encoding different isoforms have been found for this gene. [provided by RefSeq, Jul 2008] (NCBI Entrez Gene Database, 6720)

Link: https://ncbi.nlm.nih.gov/gene/6720
Set type: transcription factor
Association: target gene-transcription factor associations predicted using known transcription factor binding site motifs
Measurement: association by computational motif search

Genes (2500):
H4C15, PRSS33, FAM25G, IL3RA, POTEF, TMUB1, MC5R, NAPSA, H3C7, MPZ, SYNE4, LILRA6, H2AC11, GPR3, PSMB11, OR11A1, TRIM6-TRIM34, IL9R, ANKRD36C, SLC22A7, ANKRD36B, NMRK2, ZNF212, KRTAP5-11, CENPS-CORT,
DHRSX, ZNF200, ATP6V1E1, POLR2J3, CT45A8, SCGB1C2, CTAG1B, CFH, OPN1MW3, CFAP97D2, OR2H1, PRSS58, LIMK1, P4HA3, CCM2, SPNS1, VPS72, CLCF1, KRTAP9-2, ZNF679, KCNA2, PDE4C, ENTHD1, LYNX1, KRTAP9-6,
KRTAP9-7, GMEB2, DUSP13B, TPRX1, ZNF630, FANCD2OS, WDR70, SYT12, EGFL7, SH3BP5, DVL2, S100A12, HEXA, RGPD1, PICALM, SLC39A13-AS1, KLC3, GTPBP6, FAM168A, CCDC28B, APLP2, KRTAP9-9, EPX, BLOC1S1, KDSR-DT,
ZBED1, MOGAT1, WASHC2A, WASHC2C, ARMS2, MPG, RGL4, POTEB3, GPHRA, PXMP2, MRPL41, TVP23C-CDRT4, KYAT1, KRTAP9-4, PRR20E, RFPL3, DOC2A, PSG8, CLEC4C, COL26A1, PTDSS2, UFC1, LHFPL2, BZW2, DEFB119,
MIURF, KXD1, SCNN1D, GPD1, GOLT1A, SLC9C2, FZR1, DCUN1D1, UHRF1, PWWP3A, CHRNB4, SPDYE6, BLCAP, PHGDH, OXA1L, CHMP6, PCNX4, NPIPA2, RAMP3, CTAG2, ZNF165, MRPL37, FAM149A, IL17F, SPANXA2,
EIF5AL1, KRTAP2-3, MAGOHB, NTMT2, SLC12A5, MESP2, ZNF146, C1QTNF1, XK, GMEB1, RNASEK, GRIPAP1, LYNX1-SLURP2, PRAMEF26, NCR3, CT45A10, LOC107987479, MPC1, EMC3, NAT8, SLC48A1, DAND5, AGAP5, RAB30, NRIP3,
BTNL3, CRIPTO3, CLDN5, DBN1, MAGEA1, IL4, TMC1, H2BC4, CAPN8, THRSP, AZU1, CHRNA2, PSG11, TNRC6A, ADGRE5, ZNF814, BEST4, CTDSPL, MICOS10, CYP4B1, LY6G6C, TMEM109, ARHGAP9, ZNF138, SLC8B1,
CTSF, IGFLR1, TNXB, GOLGA8B, GYPE, NBR1, HTRA3, NLRP9, CD33, UGT2B15, ARRDC5, PEX11A, WDR93, H2AB2, UBE2QL1, MMACHC, LY6E, VPREB3, PLBD2, NANOS2, DPCD, CDH5, IRGC, VMO1, PLCB4,
DAB2, KAT5, LAMTOR1, HBE1, OR51B5, HBG2, HECA, DEFB131A, LMTK2, PPP1R27, SH2D3C, LGALS9C, CCND3, OR4D5, COASY, ASPSCR1, ATF7, SLK, SIGLEC9, HBQ1, GPAA1, ACD, THAP8, WDR62, VBP1,
PLPP6, TSR3, GNPTG, TBL1XR1, ACADVL, RBL1, SOAT2, GABARAPL1, PRB4, GARRE1, PIGU, ZNF77, PLA2G2E, ST3GAL4, SCAPER, STMN3, ASMT, KRT80, COX8C, CSPG5, IFITM3, SNX15, EPB42, SCARA5, TERB1,
CFAP73, NOL6, IFNA5, LIN9, DESI2, SLC38A3, ZSCAN10, CCKAR, DUXB, UQCRQ, RRAGB, TAC4, FGFRL1, TMPRSS4, PBDC1, CLPP, CACNA1S, PRNP, ZNF699, RNASE1, IKBKG, GMNN, SULT2A1, ETFA, OR8S1,
MRPL24, TMPRSS12, MTPN, TM4SF5, ARMC12, QTRT1, RAB26, RPS4Y1, CPAMD8, LARP7, VAC14, CDPF1, EDN3, SIAH3, LOC100996750, SNTG1, PRPH2, SPINK7, FADS2, ZBED6, ZC3H11A, RGS5, TNNI3, KRTAP9-3, TMEM258,
PRKAR1B, MIDN, INTS7, DTL, CLDND2, NUDT16, RBM14-RBM4, TXN2, KRTAP10-11, NT5DC3, WDR5, VN1R5, IFITM2, TDG, UQCC6, ZNF575, CARNS1, ZNF534, CA5A, APOBR, SLC25A3, COLEC11, GALNT14, UBOX5, MCCC2,
SCGB1D4, CSP2, DDX56, APOA2, GNS, TBC1D30, SPEM2, BRCA1, AKR1C3, TMEM150B, PARG, REG4, MYOCOS, SPDYE4, SUV39H1, PNPO, SCIMP, FKBP5, F11R, SUGP1, ENDOG, OPN4, PTCRA, SEC14L3, KLKB1,
MMAB, SLC4A8, ZNF789, FAM9B, CD160, DTWD2, CSNK1E, COA7, AKNA, NPIPB3, NPIPB4, DOCK11, AKR1B10, LGALSL, RAB25, SGK3, CTCF, C1QTNF5, TARM1, CIITA, PDCD2L, ZNF703, ZNF24, TBC1D3G, DUT-AS1,
HMMR, MRPL30, PRB3, ERGIC3, LORICRIN, PKN1, ELSPBP1, SET, STING1, TOMM34, LRRC37A3, ATIC, MFSD2B, CFAP141, SNTN, CD300E, NHERF1, BCS1L, SELENOP, CSNK2A2, SPACA5, HNRNPA1L3, ZNF418, GPIHBP1, SYNPO2L,
GGA2, GPNMB, TRPV3, SPANXD, FIBCD1, RSBN1L, RTEL1, JRK, STK4, KLK10, PROC, CD163L1, HPD, PTPRA, CAND1, TBC1D8B, CEACAM20, GNA11, TARBP2, ROM1, ATP1A3, SPSB1, TRIM51G, ZC3H3, LIPC,
APOH, RNF8, WFDC10B, S100A7A, CNDP1, MSH6, CADPS, NEIL2, NPIPB11, ZNF114, RTF1, CREB3L4, MAF1, KCTD5, LSP1, EME1, RND1, DIS3L2, LGALS12, PSMB7, FBXW2, H2BK1, WDR44, ALKBH4, LRWD1,
SCAI, COPS4, TRIM22, RNF138, KLHL28, RNASE12, PPP1R9B, CSTB, PVALB, PCBP4, FAM161B, PTGR2, SSH1, HNRNPCL4, RAB43, HSD17B4, FAM181A, FAM124B, OR10A6, GALR2, GJB3, RSPH14, OVOL2, IL17RD, SLC25A53,
MRPS2, CEACAM5, PACRGL, CX3CR1, ACOD1, ARHGAP18, CHEK2, ETV2, CLSTN1, MEP1B, EDDM3B, ADCK5, SLC16A8, RGS18, SLC12A8, MYO1B, DSCAML1, TM4SF19, DRAM1, EDA2R, SERPINA12, ZNF710, IGFBP2, MIS12, PCDHB16,
BEX3, ANXA7, FCRLB, SOS1, H2BW1, CKMT2, CBLN4, SLC35B3, ZCWPW2, GPT2, SPAM1, ZNF155, EIF4G1, CKMT1A, MRPL13, RNASE7, CLTB, RGS9BP, CAVIN1, ARFGEF2, MAGEA4, FEM1C, DOK3, KRTAP4-9, CDK3,
WDR45, TSTD1, RERG, NLRP13, F12, REEP4, CRACR2A, LHX2, CDYL, DCDC2C, CT45A7, ACTL7A, PTPRCAP, SRPK2, NOTCH4, FBLIM1, RNF180, MPZL3, GGACT, MEPCE, ARPC3, ZNF862, RBM17, MAP3K12, FANCM,
KRT32, SFXN3, KRTAP9-1, MZB1, ZGRF1, GRM1, LILRA4, FEN1, TNIP2, NEFH, GALNT18, R3HCC1, SLC46A1, RANBP1, ZIM3, INS-IGF2, INS, TAF12, TAC3, TENT2, ZNF395, DAPK2, GGA1, SMCO2, CA7,
NPHP1, IRF6, SEPTIN8, NOL12, SULT4A1, OPRD1, OARD1, ZNF141, ACSF3, DUSP28, ANKHD1-EIF4EBP3, ANKHD1, ADSS2, CPNE2, ZNF687, SETD6, RO60, MTCH1, XPC, RHOA, ARHGEF7, LSM12, TTC24, GNG10, MBLAC1,
PMF1-BGLAP, ILF3, ZNF492, LHFPL7, VIL1, ADGRE2, TIPE2, TNFAIP8L2-SCNM1, GAST, KLHL9, FANCG, ATF7IP2, MUC20, MRPL43, RAD54L2, LETM1, CLIP4, LGALS7B, NLRP4, HERC6, ZNF723, NUP133, PSG3, TXLNA, NPIPB7,
PP2D1, SNAP29, LRRC52, MCOLN1, GET4, PPY, SNU13, LGALS3, GIMAP5, GPR142, TMEM260, CALHM3, PRPF38B, SFTPA2, PLEKHG3, GZMM, GNG14, CDRT15L2, LYPD2, ATCAY, PLOD1, MYL9, HOOK2, LRRC31, HSD3B1,
TSACC, ADAM8, OR4D9, TLR9, TRIM40, ITIH1, NLRP7, TMEM156, POLR3D, OLAH, ANKRD40CL, DIP2B, TMEM53, ARHGEF5, TRPM7, ATP6V1G1, PLCG2, TPSB2, NR0B2, RBM19, CD300LF, TOMT, RNF7, SIGLEC7, DUSP12,
ORAI2, DLK2, CPA4, SMOX, CARHSP1, SPINT4, TRIB3, ITGAE, PRAMEF9, UNC5CL, FAM234A, ZNF285, NICN1, DNPH1, M1AP, PIP4K2C, SPDYE16, ANXA8L1, NANOGNB, LLGL1, HHAT, FAM32A, NUDT7, OR1R1, ZNF649,
MARCHF2, SPEM3, SPATA12, TRIM56, CLCN7, BCL7A, COX5A, PSMB4, SLC1A7, OR8D1, CYB5B, MAP2K2, KCNJ11, APH1B, AAAS, PRMT1, MTCL3, SAA2, MUSK, FUT2, TOR1B, ALDH3B2, NBPF8, RNASEH2A, KCNK18,
UGT1A1, RIOX1, FBXL2, PRSS56, CCAR1, CCL14, SLC67A1, RRAGD, PRDM7, UBA52, ACP5, CLASRP, SLC35F6, CENPA, WAC, OPCML, EIF4B, AHRR, RPS21, EIF4E1B, SNCB, FAM216B, CHID1, TLR7, HSF4,
CXCL10, CPB1, XIAP, KPNA6, CD79A, OSGIN2, SMIM10L2B, CDC14A, PCDHA6, LITAFD, STAT4, DEDD2, UVSSA, AIPL1, PCMTD1, ST8SIA5, SMIM31, XAF1, ZNF771, CSRP1, AGTRAP, NFILZ, RNF10, TAF5, TMEM191C,
PBX4, TMEM108, RDH12, BUB1B, ZIM2, PEG3, GDA, ALG13, TBC1D3I, TMEM176B, OCEL1, LRFN3, KLF18, SRSF3, NDUFAF3, AMOTL1, PRDX1, OR2T4, TDRD12, SIGLEC14, SEC61A1, VPS11, PCDHB11, PRSS21, IDS,
SUPV3L1, SDR9C7, MYO15B, RAB3A, CCT4, COMMD1, POLR2L, CPNE1, LDHD, TAF8, GRHL2, MEI1, LAMP1, MYOZ3, FXYD1, SERPINB2, SPATA46, KRTAP13-2, NPIPB12, ALPP, CYTH4, CYP2A13, CHMP2B, NOSTRIN, SAXO5,
GOLGA7, RIT2, HNF1A, KRT36, VAV3, STX11, ITGA7, OR9Q2, DCTN5, PALB2, ZNF623, PARVB, PLOD3, CDK5RAP3, ARAP1, HORMAD1, DHX34, PYCR2, NDUFAF1, KCNJ1, FZD9, PSG7, KLHDC9, PDIA6, RPAP1,
NPIPA3, ATP6V0E2, SH3D19, RNF149, BBC3, OR2AJ1, RNF148, TBC1D3L, S100A2, MYO7B, TUBB, NDUFS8, RPP38, LAMTOR3, LOC124905743, NLRP2, NDUFA11, SULT1A1, EZH1, DNAJC8, CIROP, OR2T5, USP28, SLC27A5, DCBLD1,
TMEM92, RABEP2, COL11A1, KRT18, FLT3LG, MED23, ENPP3, TRIM44, WDR7, HUS1, HIP1, SLC9A7, COX7B2, MS4A10, ZNF501, COLEC12, BCL2A1, GALP, PRELID3A, CSAG1, EEF1AKMT2, THY1, CLCN4, ATP1B2, APEH,
TUG1, MORC2, TLN1, OR2AT4, NUP50, PCK2, FERMT3, DLAT, PLIN2, KRTAP21-3, SETDB1, PRAMEF19, ZNF529, IL31RA, LCN2, FRMD8, FICD, LPAR6, RDH13, NT5DC4, PSMD2, STUB1, TELO2, GMDS, POLR2J2,
POLR2J, LLPH, SULT1A2, PMM2, TMEM140, H2AC1, BRIP1, ZFYVE26, GUF1, CDK5RAP2, SLC25A12, METAP1D, RBMY1D, MAPK13, DIDO1, SNX29, WDR73, KCTD11, ZG16, DBH, LY6G6F, LY6G6F-LY6G6D, GKN1, GTF2E1, TGFBI,
PIDD1, HLA-DQB2, PGA3, IFNA2, ASGR2, TMEM17, NDUFS2, CSMD3, GPANK1, OTOP3, SERINC2, MAGEA11, LRRC10, TRIM29, MYO1D, HSFX4, UBE2Z, OR7G2, SCYGR1, ERVV-2, MYF5, BCDIN3D, TIE1, XKR9, LACTB2,
TNR, DUSP3, SLC38A8, CHURC1-FNTB, NLRP12, FEM1B, MICA, TMEM81, HSPBAP1, EGLN2, XPOT, CHURC1, ZNG1A, PLCXD1, FAXDC2, NGB, OBP2B, TNNI1, TMEM102, SYNCRIP, FAM221B, PDZK1IP1, BTBD2, NR1I3, NR2C2AP,
SNX27, ATG101, ADGRD1, NCOA6, RPS28, NXT1, UBE2NL, ZNF540, MSL3B, ZNF229, DDO, OVCH1, SLC25A18, NUTM2F, PPP1R26, ITGB5, TCIM, CASQ1, SIRAL2, AGAP9, IFNA14, WDR83OS, MYO1F, RPS6KA2, MYOT,
PM20D1, CPHXL, RAB3IL1, PICK1, ZNF385C, DHRS4L2, MUC3B, XAGE3, WDR26, LRRC8A, LAMB3, MBD3L5, EPB41, MIIP, PPARA, PCK1, PDIA3, RBSN, SPTBN5, GDF9, BHLHA9, TBC1D15, CRK, HEATR5A, CEACAM21,
SLFN12L, VPREB1, CXCR3, NIT1, PFDN2, CCDC175, INTS3, TMEM254, TRHR, SBDS, OR8K1, ZPBP2, FTL, MYO7A, ADNP2, SERPIND1, ZNF154, SLC6A16, TOX4, CXCR6, ABHD18, ATP5MGL, OR9I1, ANKRD29, MASP2,
DPEP3, ZNF714, SCRN2, SIGLEC16, MOCS1, MYLK, CERS4, CT83, CTAG1A, RAB10, TBC1D10C, GPRASP1, SAP30L, GGTLC1, MUL1, OR2G3, GALNS, METTL14, ORAI1, P2RY8, BOK, PTPRU, GPC2, PYGM, GPR35,
ALG12, CC2D1B, CCNT2, BRS3, LRIG3, RIPPLY2, TUBA4B, GCLC, COX4I2, KRTAP9-8, CD5, UQCC3, DTD1, ACER3, RPS3A, PRX, RIC8A, EBNA1BP2, B4GALNT3, FAAP24, PTGER1, SLC43A2, SLC24A1, INTS14, SLC6A20,
TECPR2, CINP, DERL2, TAFA1, HSBP1, ADRA1B, DEFA1B, DEFA1, HSD17B1, PTPN14, CELA1, KRTAP5-7, LIPK, XPO6, GMPS, THTPA, DHX58, SPIN3, MCU, LELP1, NPFFR1, ZNF470, ELOF1, ACOT9, XAB2,
PET100, GPS2, MFF, P2RY6, BOLA2B, RETN, IVD, SMUG1, PLCD4, CNRIP1, FRY, INHA, CD244, SMIM38, SLC10A3, MAGEA9, ZNF454, DUSP13A, PGAP1, TGIF1, OSBPL8, OTP, TIGIT, GDI2, SMIM11,
LCMT1, THOC3, CCDC160, SH2D4B, CBLL1, SSTR2, TRIM60, WDR77, ANO4, SERPINB7, OC90, ILRUN, PIM2, AP4M1, MTO1, CGAS, FKBP4, GPAT4, SKA3, MRPL57, SNX1, CIAO2A, MED16, TAGLN, ANKRD12,
SLCO2B1, YIPF7, LDB2, WNT1, NPIPB15, KLHL30, PITPNM2, CCNI, SLC51B, TP53RK, MS4A8, ACSS2, PYDC5, ZNF735, LOC102724652, ASMTL, LNC-LBCS, CD101, GRAMD1C, ABI3BP, PXDNL, LEMD1, SHROOM2, SLC23A1, DXO,
GALNT6, SLC4A9, TEFM, IL10RA, DCAF15, CETN1, MAP1LC3C, PSG9, SRSF5, CORT, EFCAB12, GRPEL2, SRARP, TSPAN16, LPIN1, NACAD, LRTM1, CSTPP1, SPZ1, PPP6R3, DRG2, SCOC, SLC44A2, NTSR1, AGER,
ATAT1, LYSMD2, TMOD2, OR1L8, UQCRC1, ACY3, CYSRT1, DMPK, KCNJ6, COQ8B, TCHP, F7, RRAGC, TMEM214, NBPF19, ZNF808, TRIM58, HYLS1, GPR37L1, NOL10, H2AB1, UGT3A2, IGF2R, FAM236C, SYNC,
RRAS2, BTBD16, ZNF324, TSNARE1, PI16, PCNA, CDS2, RUSC2, SH3TC1, USP30, GNAT3, HTN1, SPACA4, EDNRB, UBB, NUGGC, BRSK1, CIB3, SPTLC1, TMT1B, LEKR1, KANSL3, FER1L5, ACTN4, TCL1B,
MORN5, CAPN6, TFR2, TAF11L11, COMMD7, PPP1R15A, IHO1, HLA-DQA1, SHC1, LRRC71, NFKB2, SRP9, TRIM2, KRTAP10-8, ZAN, UPK1B, SLC26A7, GIMAP7, POP7, RNF11, CASP2, LALBA, SNRNP35, CCDC200, ERICH5,
UBAP2, BRCA2, ZAR1L, ZNF738, ZNF157, NCKAP1, PRSS53, TM4SF20, PAGE3, PHOSPHO2, KLHL23, CFAP210, TRIM39, APOD, SPAG4, TTC7B, KIR3DL2, IFRD1, KCNU1, FMR1, GDNF, LUZP4, SLPI, PRAMEF14, UGT2B11,
NFE2L1, LPAR5, APOL4, HTR4, YTHDC1, TRIML2, FFAR3, GALNT9, CCDC22, HMGB4, FAM167A, TBC1D12, OR1A1, KDM5B, SCLY, MRO, FASTKD5, SCAMP3, SUCO, PRPF18, MLLT11, SLC6A17, EXOSC3, RPL36, DPRX,
HNRNPA3, OR4X2, ITIH2, SPINT1, CRB3, ZNF213, SLC52A1, MAPK3, UNC80, ANGPTL7, TIMM10, ECSIT, MED28, GRK3, SSX4B, TTF1, CCDC74B, CTSW, BTN3A1, MEIOB, AVEN, ZW10, ZFP57, ENTREP1, GLI3,
LYST, ZMAT2, HOXA2, SCYGR7, BPIFA1, ARSF, RGS1, RPL3, RXRA, SLURP1, BRWD1, KRT40, ZNF80, HBS1L, COQ6, TMEM201, TJP3, NUF2, DDX19B, AARS1, NFKB1, TMPRSS9, TPRN, G3BP2, PPM1E,
SPINK9, LYG2, BBIP1, LENG8, FCGR2A, ECD, SMR3A, MORN3, SLMAP, N4BP1, KIN, LRRC69, BAX, NME4, CEP131, LGALS8, KLF9, OR10AC1, MPHOSPH9, FUT5, OTC, RPGR, BEST1, ENG, SPATA31F3,
KLK14, CTSD, CMAS, PLD3, OTOA, MAPK8IP3, PSG5, METTL23, OR10J1, KRT17, IGFN1, OR2M3, PROK1, CLEC4E, ZNF226, FHIP2B, ARL6IP5, CYGB, SMC3, TRPV1, GHRHR, AGXT, CNOT6, METTL9, FAR1,
PTX3, PCOLCE, FKBPL, ZNF474, TRIM43, POLR1D, LYRM2, TPSD1, HBZ, NHERF2, CDC42EP1, ESPL1, OSGEP, HSH2D, TMEM167B, WTAP, BCAN, CLDN16, TMEM86A, RAB5B, BPNT1, PHACTR2, MICB, MCTS1, FAM177A1,
UNC13D, PDHX, ARTN, TNS4, REXO5, EPHX3, SNRPD2, RCBTB2, NPEPPS, FAM43A, OR5D16, GUCY2C, BCAP29, CCL18, SLC7A7, MRPL52, KCNE2, YIPF1, TRMO, SRGAP2, MAGEA12, FANCI, RHOBTB2, ETFBKMT, GNPTAB,
APBA3, FAM133B, DHDDS, SPECC1, PKIG, AHCYL2, TCEAL5, ZNF91, SWAP70, ARMCX5-GPRASP2, CD93, CCNQ, ZNF721, CFDP1, SERP1, MRPS23, ADAP1, MDM4, MYH16, ALOX15B, EFHD1, GPKOW, OR9A2, RAB33B, UNC13A,
VPS33A, PRAP1, TEX2, EML2, TEX12, OR1I1, HERC4, TMEM126A, CORO1A, PPP4R4, MTHFD1L, IGFL1, MASTL, PSMC3IP, LAPTM5, SEC24D, DCDC2, PAGE1, HPS1, TSPYL4, IZUMO4, MOB3A, BRDT, TAS2R4, SPEG,
MAGEA3, SNORC, TK1, NPIPB5, TSC2, ITFG1, CD163, HRH4, RNASE8, CBR1, NDUFS5, LHB, ITIH5, SLC39A5, APOL3, PPIP5K1, FAAP20, REM1, PHF19, STX3, APCS, SDHAF4, IPO5, RABL3, B4GALT4,
ZNF585A, NACA, ULBP1, GPRC6A, TGFBRAP1, FCGR3B, PRAMEF18, SERPINB5, CTRL, C1RL, SYMPK, PVALEF, EPAS1, CHCT1, ARL13A, SPG21, NPY5R, SCYGR10, NHSL3, ANAPC16, GRM4, SSX1, NDUFS3, SRP14, DNAH12,
GPR87, CLCN1, ZNF57, MVK, ORC4, MST1R, OR52I2, CPZ, CIROZ, SPOCK1, DEFB103B, ACSS3, USP9X, POLD1, TNFSF8, PPP1R1B, AGTR1, TMUB2, CERS1, PPARGC1A, VXN, BOLA3, SOSTDC1, TBPL1, TAMM41,
HABP2, CIART, IL31, ACKR2, HIGD1A, LRRC51, ACR, CXCL11, TBC1D22A, IL19, HLA-E, KDM4C, SPATA45, LDLRAD4, CCDC157, OR52R1, LDAH, NIP7, ZNF140, DDX53, ARL6IP1, HRNR, OR2C1, MYMK, TMEM252,
HEATR3, CCM2L, OR51A2, PAPPA2, PI4K2A, TBC1D32, OR10H4, SERPINA3, SPANXA1, NDUFS7, LMO2, NANOS1, AGR2, NRAS, MDP1, GAL3ST1, KDELR3, RAB42, KLHL26, SLC22A1, NPIPB2, PRAMEF13, PRLR, SDR39U1, DNA2,
CDKL1, UBA1, USPL1, SEMA3B, ZNF786, ZNF674, HTR3D, KIF4A, BTC, MAGEB17, TCP11, KRTAP5-2, SYNJ2, RCN3, SCN3B, ARL6IP4, OR2J2, NRBF2, ANXA9, TAF11L13, SIGLEC5, LRRC8E, LCP2, SULT6B1, FBF1,
LRRC74A, ANGEL1, PRPF8, PPIAL4E, TCN2, PES1, FBL, DAZ3, DAZ1, GPAT3, PRSS51, TIMM21, XAGE2, GAA, POLE3, SULT1C4, PRAMEF6, CHMP4B, TNIP1, CCDC54, SMG8, ACSM2B, ACKR5, USP17L7, CD52,
FBXO3, SIGLECL1, HMGXB4, AWAT2, TAF6, ZFAND2B, ASB10, ALG2, SEC61B, PNKD, MBD3L2, RASSF7, ALDH1A1, SCRIB, WWP2, RHBDD2, LRIF1, WFDC5, GON7, HOXD1, VEGFA, KLHDC7A, ACTG1, SGO2, LYG1,
PADI1, PMPCB, NXF2B, DENND1C, BCL2L15, ARHGAP20, FAAP100, MUC22, HFM1, PEF1, RNF135, LRRC56, IFNA13, HCRT, TAFAZZIN, FAF1, TIPRL, CNKSR1, CLEC10A, GALM, ANXA6, SNUPN, TPP2, CD200, MACC1,
DAZAP2, FAM170B, APOC4, ZNF195, GLMP, UPK2, CEP76, FUNDC2, USP18, STX6, BPY2C, DHRS7B, RBMX2, SAT2, PFN2, ACOX1, APBB1, RGL3, GDPD2, WWTR1, S100A6, COL13A1, JAK2, TSPAN18, SPAAR,
TPH2, CCDC159, ASGR1, DOCK10, TC2N, MGAM2, CEP295NL, SMIM30, PINLYP, ARLN, MMP1, IGHMBP2, MRPL21, GTF3C1, NDUFS6, PPP2R1A, ERICH4, UNC45B, DENND10, USP1, GLMN, CFAP157, PCDHGA10, DMXL2, ADAMTS13,
PLD6, ALKBH6, ADRB3, TOGARAM2, PLOD2, DYNLT3, ARHGDIB, ADRA1A, OLFM2, ZDHHC9, ZNF487, OR6C75, STK17A, TRIM49, WIPF3, NIBAN2, OR13G1, BBS5, KCNF1, ITM2C, NICOL1, PSENEN, CCDC144A, UBXN6, CLN8,
CLCN6, MTHFR, RHEBL1, UBA6, ELK4, ART5, CHAMP1, TSC22D2, KRT79, CASP8AP2, DUXA, IBSP, ANKRD30BL, KLHL42, B3GALT5, CHD6, HACL2, NIF3L1, OSBP2, OR4K17, HOOK3, CCNYL1B, MPP2, FADD, ABCD2,
NPM3, SLC25A22, FBXW12, OR6K3, ZNF136, CKMT1B, MEA1, GPER1, HYAL2, SLC25A42, FBXO21, ARFGEF1, EPPK1, VDR, OR10R2, ABHD5, CCL22, AK8, CYP17A1, OR2G2, CENPN, SLC4A5, NDUFB7, KIF3B, ADAD1,
NAIP, ID2, KRTAP10-12, FARP1, ART3, PLEK, EBLN1, FDXR, CXXC1, IMP4, OR51T1, GATA4, FKBP9, SPTAN1, SPOP, DNAJC21, PPP1R1C, HMG20B, KCNJ5, MLPH, POLR2M, HSFX2, GIN1, SYPL2, CEBPE,
USP17L2, AIF1, MSH5, MFAP4, GPR152, KPRP, HPX, EPHA7, BCL11B, RAB2B, SYNE2, ROPN1B, GPD1L, HSPB3, TSLP, FOXA1, SLC22A11, LONP1, EMID1, SEC14L2, TFB2M, CNST, PABPC1L2B, L3MBTL1, DCAF4L1,
QPRT, GGPS1, RMC1, PHTF2, ACOXL, SPRR1A, ZNF726, KCTD10, UBE3B, ADAM32, KRTAP10-10, ARMC6, DDA1, DRC3, RARS1, ERI1, PRKCSH, KANSL1, RTL9, IRF5, FXYD6-FXYD2, TRIM73, GJD3, SEC61G, TAS2R30,
ZNF709, POTEB, MS4A6A, PMEL, ZNF761, HIF1AN, UXT, ZBTB45, LYVE1, HDAC11, LAMTOR4, CFHR2, TRIM49D2, SLC8A1, CRHBP, PGAP3, RCAN1, TRNAU1AP, ZDHHC11, SLC47A1, INPP5K, SPDYE18, ZGLP1, LYPLA2, SENP7,
OR5D13, RFXANK, GALNT12, DNAJC5B, SENP1, NDST1, LCE1D, ATXN7, PPP1R17, GCFC2, GDF15, FAR2, WDR35, ZNF433, SCP2D1, BMERB1, MRPS18A, MAP4K5, ERCC1, RAP1B, STAG3, MIOX, MAGT1, OR4C5, BET1L,
SLC13A3, SLC38A1, NACC1, GID8, CELA3B, PPP2R5E, OAZ3, LMBR1, DYDC2, HMGXB3, TNK2, FOLR2, DNAAF4, HADHB, DEFA4, ARHGEF10, ATP6V1C1, PRKACG, COQ5, CAPN2, ARSI, TMEM269, CEL, CD5L, RAB14,
SRFBP1, ZNF736, FKBP3, RPAIN, MEIOSIN, HSPBP1, NHLRC1, BAHD1, BEX2, GPATCH4, MSMO1, RAB3GAP2, POLR1A, CR1, WDR41, SSR1, NAXD, TLE2, VCX2, VCX3A, HDX, SAP25, PDLIM1, ARL8B, COMMD8,
TMEM234, FABP3, DEFA3, ASB2, RPP21, ADGRV1, PHETA2, GALT, LY9, H3C13, CSNK1A1L, STOX1, HSD17B13, SLC25A14, ZFHX2, APOO, IFI6, ST3GAL6, MINDY1, PRUNE1, LDLRAD2, HIPK1, ACER1, SPATA21, CARMIL2,
TMEM154, GALNTL5, PSD3, MRPS11, MRPL46, FCRL4, ATOH8, CCR5AS, FAM90A17, FAM90A16, FAM90A9, FAM90A15, FAM90A20, FAM90A5, FAM90A13, FAM90A8, FAM90A18, FAM90A14, FAM90A3, ZNF829, ZNF568, ALDH9A1, PARP10, MMP21, CAV3,
IL18RAP, IDI1, SLC25A26, PON1, TAF6L, SYT13, BSDC1, RIOK3, CDC7, TANC2, BCL7B, IQCJ-SCHIP1, CNBP, PAM16, CREBRF, MAPK14, DEPDC1, RTP2, TMEM213, SLC18B1, PRRC2B, CPSF7, SDHAF2, SMG5, TMEM79,
TMEM129, NDUFA6, TSC1, MUC21, ACTRT3, GNB5, ATP6V0E1, SLCO1B1, RBM6, ARID5B, CEP152, TBP, RPN1, PPP1R37, CTSK, AP1G2, L1CAM, ANKRD42-DT, ADGRG3, FBXL15, MUC6, KRTAP11-1, ZPR1, VWC2, CLTC,
MTPAP, CLEC1B, LILRB5, OR1L3, ODR4, CHST11, TMEM132A, CYB5R2, ZNF316, CHST4, ERVV-1, MRPS33, KRTAP20-1, KIR2DS4, MUS81, USP2, IL17RB, SMIM20, GLP2R, DIPK2B, MIOS, ABCB5, KRTAP23-1, SLAMF1, TPR,
TBKBP1, SPICE1, CCR7, PEX7, TCAP, THAP2, PDE2A, FRMPD4, HSD17B7, ESYT1, ZC3H10, LAPTM4B, MLF2, COX10, MRPL36, MYO1H, MIPOL1, UBL4B, SUN2, DNAL4, ZNF605, CHFR, DPEP2NB, OR52M1, S100A9,
SNX4, IL38, SLC1A2, ANK2, GK5, GFM1, SPATA20, L2HGDH, DMAC2L, ALG1, RP1L1, UBXN2B, PLEKHM3, AMY1C, SIRPB1, COL5A3, MOCOS, PARD3, TCF12, NMNAT2, TRAPPC2L, MELK, ADI1, MYF6, FGF13,
GADL1, MCRIP1, HERC1, EPS8L2, GNL3, ZNF350, SMPD1, CACTIN, RCC2, VPS37B, GNAT1, ARHGAP30, LEMD3, KNSTRN, KAT8, POTEG, TKFC, LPO, CCL20, HCFC1R1, GPR173, TMEM37, LRRFIP1, KCNA10, SAMD14,
RXFP3, B3GALT2, NTNG2, LRP1B, DGCR6L, VNN1, NYAP2, TMPRSS2, GML, CAPN3, EFCAB7, SACK1A, PDE11A, IGFALS, TRAF4, ELP3, TEAD2, TBC1D26, METTL2B, TULP1, KRT76, LSM3, PIK3CB, STYK1, FN3K,
UBE2S, COG4, AXDND1, FN3KRP, NOL8, GAD2, PLPP2, ARMC5, NLRP6, TNFRSF14, KRTAP19-1, TEKTIP1, ZNF34, KRTAP29-1, SNAPC4, AMY1A, OR10AG1, SLC35G4, CEBPG, NDUFAB1, PLIN4, N4BP2L2, SDCCAG8, CRTAC1, AGL,
CPLX2, MYOF, TMEM101, SHCBP1L, EXOSC7, IFITM10, USP51, STX1A, GIT2, OR3A1, SP8, GPR143, SLC25A33, CLUL1, BAG1, SLC29A2, OR6T1, HMGCL, KPTN, SPPL3, SLC25A36, TEX13D, IL26, DNAJC15, CYP1A2,
RERE, WNT8A, OR5D14, ITGB1, TINAG, GNA15, CRYBA1, OR2A7, LDHA, C1QBP, MX1, ACTN3, CDC42SE1, CDH19, TCEAL7, PARP2, PDZK1, TLCD3B, SERAC1, PADI3, SRC, NDUFA8, IFNA6, KHDC1L, PAX7,
PI4KA, TAOK3, NRSN2, TUBB8, TUBB8B, VSTM1, BMF, NF2, SMKR1, SLC61A1, GABRA5, CLEC18A, NYX, PPFIBP1, CUTC, EPM2AIP1, BCL6, PTGIR, FDPS, NSUN7, UBE4B, NFRKB, HSFX3, HTN3, SPAG17,
PUS3, MYG1, PCDH8, TSPO2, AKR1C1, IL17C, GJC3, TMEM265, LSG1, RIMOC1, KCNN1, ISLR2, SGSM3, HACD3, ESAM, MTMR9, DZIP1L, MARS1, ACTRT2, ZFP37, FFAR2, TRMU, SNRPA, TAF11L12, PLVAP,
CERCAM, SERPING1, ZNF382, NHERF4, DEFB106A, TDRP, DAPP1, HBA2, GNE, RAB3D, ZYG11B, APOL5, ACTR6, GRN, MEAK7, ARF6, SPAG1, SCARA3, CASZ1, PRICKLE3, DDI2, NIPAL4, NDUFC2, OR10A3, POLR2G,
ERCC2, ITGA2B, PLA2G1B, AAR2, SSX7, CNOT9, PPM1N, PNMA5, ADGRF1, NCS1, CAMLG, PNMA6E, ZNF730, DOCK2, ATP6AP1, HNRNPH2, CARD16, DNAJC16, MPV17L, COMMD3-BMI1, IST1, TYMS, IRF9, ZNF169, POLD2
